Set: peptidase activator activity (GO:0016504)
Species: Caenorhabditis elegans
Database: WormEnrichr library GO Molecular Function GeneRIF Predicted zscore
Set type: genes predicted for the term from their co-expression with genes already linked to it

Genes (200):
acr-5, tbc-8, cnk-1, F56C9.10, dop-6, hsp-110, Y48G1C.8, parg-1, daf-2, rabx-5, Y59A8B.21, trpp-9, qui-1, ztf-7, C03H5.6, mstr-1, hsr-9, Y77E11A.7, lig-1, C01F1.6, daf-5, nrx-1, R13H7.2, kvs-3, dock-11,
trp-4, ubq-1, T26C11.8, frpr-19, mtm-10, Y50D7A.8, gei-17, dmsr-8, npp-9, T28D6.5, F33E11.3, apc-1, xpo-1, nhl-2, kcnl-3, nhr-71, ida-1, rga-4, tftc-5, unc-10, rbf-1, F30F8.10, unc-2, T28B11.1, dgk-3,
K11H12.9, F37A4.6, clh-2, pqn-65, ztf-20, tyra-3, ddx-17, lst-6, nxf-1, cha-1, vps-50, chc-1, mep-1, ptc-1, T26A8.4, taf-5, Y57A10A.31, vab-1, nca-2, gcy-18, lex-1, unc-79, ZK721.3, arcp-1, marc-6,
xrep-4, lgc-56, Y54G2A.26, ntl-3, bltp-2, imb-2, drp-1, Y71G10AR.4, rpn-2, cand-1, rde-12, pde-1, mcm-4, Y60A3A.11, smk-1, exp-2, mec-4, zyg-9, let-765, Y39A3CL.7, cpsf-3, olrn-1, gpr-158, efr-3, Y106G6G.2,
ZK1307.7, Y50D4C.2, hpo-11, ect-2, bug-1, mdt-17, twk-17, etc-1, lmd-3, npp-10, lmn-1, grk-2, F54C9.7, skn-1, F09E5.10, kin-4, snf-6, fmil-1, rskn-1, let-711, dgk-5, kcnl-1, spt-16, lin-5, daf-37,
gld-4, rbc-2, lin-14, ZC443.4, ilcr-1, fbxa-108, prp-6, fnip-2, pqn-87, dgk-4, ubxn-3, rev-1, pqe-1, ifet-1, dagl-2, cul-3, nprt-1, glc-3, clec-90, hecd-1, melo-1, pup-2, lin-41, pdpr-1, dop-2,
apt-9, ZK899.6, rga-6, dhhc-7, xpo-7, F54G2.1, par-4, unc-31, srgp-1, C03E10.3, sea-2, Y56A3A.16, mig-38, pdfr-1, acr-6, ama-1, npr-14, rpi-2, trk-1, larp-5, R11D1.1, bath-40, Y79H2A.3, osm-1, M106.2,
egl-4, unc-40, pmr-1, gip-1, scd-2, nte-1, F57C7.4, T13A10.2, pcf-11, Y105C5A.15, W05F2.7, tlk-1, T16G12.6, F59E12.6, cct-4, akap-1, osm-3, dkf-2, pde-2, mtm-3, nfi-1, bris-1, T04C9.1, pold-1, T05H10.8
